# nucleoside:sodium symporter activity

Organism: Gallus gallus
Source: Gene Ontology annotations
Aspect: molecular function
Evidence codes: IBA biological aspect of ancestor

Enables the transfer of a solute or solutes from one side of a membrane to the other according to the reaction: nucleoside(out) + Na+(out) = nucleoside(in) + Na+(in).

Genes annotated directly (1):
- SLC28A2 (solute carrier family 28 (sodium-coupled nucleoside transporter), member 2): enables, IBA

Further genes annotated to more specific terms (2):
SLC28A3, SLC29A1

Identifier: GO:0005415
Parent terms: is a nucleoside transmembrane transporter activity; is a solute:sodium symporter activity
Child terms with annotated genes: pyrimidine- and adenosine-specific:sodium symporter activity (2)
